Organism: Rattus norvegicus
Source: Rat Genome Database disease ontology annotations
Evidence codes: ISO sequence orthology

Genes annotated directly (1):
- Cntnap2 (contactin associated protein 2): susceptibility, ISO PMID:21193173

Disease: social phobia
A phobic disorder that involves social anxiety occurring only in specific public or social situations, interactions with others or being evaluated or scrutinized by other people.
Identifier: DOID:11257
Synonyms: social anxiety disorder; social anxiety disorders; social evaluation fear; social evaluation phobia; social phobias; sociophobia
Parent terms: is a phobic disorder
